Gene set: decreased circulating corticosterone level
Species: Mus musculus (genes given as human orthologs)
Database: Harmonizome dataset MPO Gene-Phenotype Associations
Description: less than the normal blood amount of an adrenocortical steroid that induces glycogen deposition and regulates sodium conservation and potassium secretion (Mammalian Phenotype Ontology, MP_0002665)
Link: http://www.informatics.jax.org/searches/Phat.cgi?id=MP:0002665
Set type: phenotype
Association: gene-phenotype associations from phenotyping studies of knockout mice
Measurement: association by various assays depending on phenotype

Genes (30):
- LDLR (low density lipoprotein receptor)
- TBX19 (T-box transcription factor 19)
- IFITM1 (interferon induced transmembrane protein 1)
- STAR (steroidogenic acute regulatory protein)
- SLC23A2 (solute carrier family 23 member 2)
- IL1B (interleukin 1 beta)
- CLOCK (clock circadian regulator)
- HMGN1 (high mobility group nucleosome binding domain 1)
- CYP11A1 (cytochrome P450 family 11 subfamily A member 1)
- NPY2R (neuropeptide Y receptor Y2)
- NR3C1 (nuclear receptor subfamily 3 group C member 1)
- SELENOM (selenoprotein M)
- CRH (corticotropin releasing hormone)
- PRLHR (prolactin releasing hormone receptor)
- TLR2 (toll like receptor 2)
- ACD (ACD shelterin complex subunit and telomerase recruitment factor)
- H6PD (hexose-6-phosphate dehydrogenase/glucose 1-dehydrogenase)
- POMC (proopiomelanocortin)
- NMU (neuromedin U)
- HSD11B1 (hydroxysteroid 11-beta dehydrogenase 1)
- LIPC (lipase C, hepatic type)
- CRTC2 (CREB regulated transcription coactivator 2)
- CYP11B2 (cytochrome P450 family 11 subfamily B member 2)
- CRHR1 (corticotropin releasing hormone receptor 1)
- MC2R (melanocortin 2 receptor)
- AVPR1B (arginine vasopressin receptor 1B)
- FKBP5 (FKBP prolyl isomerase 5)
- NTRK2 (neurotrophic receptor tyrosine kinase 2)
- TACR1 (tachykinin receptor 1)
- HMGN3 (high mobility group nucleosomal binding domain 3)
